# Forced expiratory volume function

Organism: Homo sapiens
Source: DisGeNET, all sources
Class: Organ or Tissue Function

Score 0.1 to 0.3 (272):
ADRB2, AP1G1, AGER, BCHE, BMP6, BOK, DST, BTC, CAMK2G, CHN1, CHRM3, CHRNA1, CHRNA3, CHRNA5, CHRNB4, COL8A1, CLDN7, CYP2A6, CYP21A2, DGKG, DBH, DNAH5, DPP6, EBF1, ENSA,
ESRRG, MECOM, EFEMP1, FGF10, FKBP4, NR5A2, GRIK4, HLA-A, HLA-DQB1, HLA-K, HOXA3, HOXA5, HTR4, IGF1, IREB2, ITGA1, ITGAX, IVD, KCNS3, KPNA4, LFNG, LLGL2, MCL1, MFAP2, MGAT3,
MICB, ATXN3, MMP12, MMP15, MN1, MOG, MTAP, MYBPC1, SERPINA1, PIK3C2B, PKHD1, PLEC, PSG11, PSMA4, PSMB3, PTCH1, PTPRD, RAB5B, RARB, RBMS1, RDX, RYR2, TRA2B, SH3GL3, SNRPA,
SNRPF, SPOCK1, SUOX, TGFB2, TNS1, WNT3, SLMAP, LHX3, GAN, SLC14A2, GDF5, AP3B1, RUVBL1, ADAM19, SUCLG2, CDC123, SKAP2, TRIP11, NCOR1, PPP6R2, ARHGEF17, ARNT2, FAM13A, DLEU1, CFDP1,
IGF2BP2, WWP2, FAF1, LDB3, ADAMTS7, MGLL, ABLIM3, SHANK2, CYP2G1P, IFT38, COBL, ASTN2, BOP1, MTCL1, SYNE1, PSD3, PRKD2, SH2B1, SPATS2L, ABHD12, ZNF337, FOXP1, BBS9, PYCARD, DELEC1,
NMD3, SERPINA10, RSRC1, ASB1, PADI3, WWOX, CDK12, RAB4B, SNTG2, GDAP1, ATAD2B, ARL15, TET2, BCAS3, ARHGEF38, RALGPS2, VRTN, CCDC91, CSGALNACT1, SLC2A4RG, CELF4, C1GALT1, PRDM11, INTS12, ADGRG6,
MICAL3, TSHZ3, LRRC4C, PPP4R4, EEFSEC, CLSTN2, CARD9, TENT4B, ZSCAN31, MTHFSD, TUT1, PCDH15, AHNAK, ASPSCR1, MCTP1, GSTCD, THSD4, ATAD5, DHDDS, DENND2D, SVEP1, STN1, ZKSCAN3, SLC44A4, HCG4B,
TSPAN14, OR5V1, PPP1R14C, OR12D3, QTRT1, LRMDA, ARMC2, FLYWCH1, ABLIM2, ZGPAT, MYPN, FBXL20, NEXN, CABLES1, DNER, ADAMTSL1, KLHL32, TMEM132B, GALNT13, OSBPL6, CCDC38, HYKK, UROC1, AFAP1L1, CCDC26,
NOL4L, LINC01107, PPM1L, LINC01085, SLC2A12, ZC3H11D, DGKH, ANKFN1, BMPER, QSOX2, GLIS3, ZNF675, FAM227B, DNAH12, JMJD1C, JAZF1, THSD7A, CADM2, MSRB3, RASGEF1C, NPNT, EML3, ITFG2-AS1, KSR2, TSEN54,
KANSL1, C1orf185, LINC00620, F11-AS1, TRIM59, TTC6, EYS, BMP8A, ERCC6L2, SH2D4B, SERPINA2, AGMO, CASC15, SUZ12P1, LINC02869, HAS2-AS1, HNRNPA1P1, PPIEL, HULC, KIAA2012-AS1, DIRC3, ASTN2-AS1, MYHAS, MAPT-AS1, CCNT2-AS1,
MIR181A1HG, HOXA-AS3, BOK-AS1, MIR3681HG, MIA-RAB4B, RAB4B-EGLN2, KIAA2012, MTND5P21, PITX1-AS1, LINC01375, LINC00382, LINC01416, LINC01807, LINC01876, GSTCD-AS1, ZNF337-AS1, LINC02820, LINC02456, LINC01937, LINC01374, LINC02785, MIR4527HG

UMLS: C0016529
